Disease: polycystic liver disease 2
Species: Homo sapiens
Database: Alliance of Genome Resources disease annotations
Description: A liver disease characterized by the presence of multiple liver cysts resulting from structural changes in the biliary tree during development that has material basis in heterozygous mutation in the SEC63 gene on chromosome 6q21.
Identifier: DOID:0060975
Synonyms: PCLD2; polycystic liver disease 2 with or without kidney cysts; SEC63-RELATED CONDITION
Parent terms: is a polycystic liver disease
Evidence codes: IAGP association of genotype and phenotype

Associated genes (1):
- SEC63 (SEC63 protein translocation regulator): implicated, IAGP PMID:15133510; IAGP
